Kinase: STK35 (serine/threonine kinase 35)
Species: Homo sapiens
Database: KEA3, STRING.bind library
Content: physical partners from STRING

Interacting proteins (12):
- PDLIM1 (PDZ and LIM domain 1)
- A1BG-AS1 (A1BG antisense RNA 1)
- ATG101 (autophagy related 101)
- PASK (PAS domain containing serine/threonine kinase)
- ATG13 (autophagy related 13)
- PRKDC (protein kinase, DNA-activated, catalytic subunit)
- BOLA2 (bolA family member 2)
- RB1CC1 (RB1 inducible coiled-coil 1)
- SMG1 (SMG1 nonsense mediated mRNA decay associated PI3K related kinase)
- STK40 (serine/threonine kinase 40)
- MTOR (mechanistic target of rapamycin kinase)
- BOLA2B (bolA family member 2B)
